Organism: Homo sapiens
Source: Harmonizome dataset Reactome Pathways
Set type: pathway
Association: protein-pathway associations from curated pathways
Measurement: association by literature curation

Genes (17):
SLC39A4, SLC39A10, SLC30A2, SLC39A1, SLC39A2, SLC30A3, SLC30A8, SLC39A5, SLC39A3, SLC30A7, SLC30A6, SLC30A5, SLC39A6, SLC39A14, SLC39A8, SLC30A1, SLC39A7

Gene list: Zinc transporters
Link: http://www.reactome.org/PathwayBrowser/#/R-HSA-435354
